Organism: Homo sapiens
Source: Alliance of Genome Resources disease annotations
Evidence codes: IAGP association of genotype and phenotype

Associated genes (1):
- CAMLG (calcium modulating ligand): implicated, IAGP

Disease: congenital disorder of glycosylation type IIz
A congenital disorder of glycosylation type II that is characterized by poor overall growth, severe global developmental delay, seizures, contractures, hypotonia, spasticity, and brain imaging abnormalities and that has material basis in homozygous mutation in the CAMLG gene on chromosome 5q23.
Identifier: DOID:0051053
Synonyms: CDG2Z; CDG IIz; CDGIIZ
Parent terms: is a congenital disorder of glycosylation type II; is a autosomal recessive disease
